Organism: Homo sapiens
Source: Rat Genome Database disease ontology annotations
Evidence codes: IAGP association of genotype and phenotype

Genes annotated directly (1):
- RNF43 (ring finger protein 43): IAGP from ClinVar; IAGP from OMIM; IAGP from ClinVar PMID:17576681; 4 more

Disease: Sessile Serrated Polyposis Cancer Syndrome
A rare disorder characterized by the presence of multiple serrated polyps in the colon and an increased personal and familial risk of colorectal cancer. (OMIM)
Identifier: DOID:9001231
Synonyms: RNF43-RELATED CONDITION; SSPCS
Parent terms: is a familial adenomatous polyposis; is a syndrome
